lupus nephritis
Drosophila melanogaster, Alliance of Genome Resources disease annotations

A glomerulonephritis that is characterized by inflammation of the kidneys resulting from systemic lupus erythematosus.

Identifier: DOID:0080162
Synonyms: Lupus Glomerulonephritides; Lupus Glomerulonephritis; Lupus Nephritides; SLE nephritis; Systemic Lupus Erythematosus with Nephritis
Parent terms: is a nephritis; is a glomerulonephritis; is a systemic lupus erythematosus
Evidence codes: IEA electronic annotation

Associated genes (6):
- CG4968 (uncharacterized protein): marker via orthology, IEA based on OTUB1 (Hsa)
- SmE (Small ribonucleoprotein particle protein SmE): implicated via orthology, IEA based on SNRPE (Hsa), Snrpe (Rno)
- CG10211 (uncharacterized protein): implicated via orthology, IEA based on MPO (Hsa)
- Pxt (Peroxinectin-like): implicated via orthology, IEA based on MPO (Hsa)
- cysu (Curly Su): implicated via orthology, IEA based on MPO (Hsa)
- cd (cardinal): implicated via orthology, IEA based on MPO (Hsa)
